congenital muscular dystrophy with rapid progression
Drosophila melanogaster, Alliance of Genome Resources disease annotations

A congenital muscular dystrophy characterized by hypotonia and poor feeding apparent in infancy, delayed motor development with poor head control and inability to sit or walk, progressive weakness and lethargy, and respiratory insufficiency that has material basis in homozygous or compound heterozygous mutation in the BET1 gene on chromosome 7q21.

Identifier: DOID:0061202
Synonyms: MDRP
Parent terms: is a congenital muscular dystrophy; is a autosomal recessive disease
Evidence codes: IEA electronic annotation

Associated genes (1):
- Bet1 (Blocked early in transport 1): implicated via orthology, IEA based on BET1 (Hsa)
